WAY-272624
Homo sapiens, Probes & Drugs

Targets (5):
- MAPT (microtubule associated protein tau): biochemical pActivity 4.7
- ALDH1A1 (aldehyde dehydrogenase 1 family member A1): biochemical pActivity 4.55
- MAPK1 (mitogen-activated protein kinase 1): biochemical pActivity 4.5
- AMPC: biochemical pActivity 5.9
- LEF: biochemical pActivity 4.9
